wybutosine biosynthesis
Homo sapiens, Biocyc, Enrichment Map gene sets

Identifier: PWY-7283

Genes (3):
TYW3, TYW1, LCMT2
